NFKB2
Homo sapiens, miEAA, TransmiR Transcription factors precursor

microRNAs (144):
hsa-let-7i hsa-mir-101-2 hsa-mir-10393 hsa-mir-10396a hsa-mir-10398 hsa-mir-1181 hsa-mir-12114 hsa-mir-12122 hsa-mir-12136 hsa-mir-122b hsa-mir-1244-1 hsa-mir-1256 hsa-mir-1260b hsa-mir-1284 hsa-mir-129-2 hsa-mir-1302-4 hsa-mir-1302-8 hsa-mir-141 hsa-mir-146a hsa-mir-1538 hsa-mir-155 hsa-mir-181c hsa-mir-181d hsa-mir-1825 hsa-mir-1843
hsa-mir-193a hsa-mir-193b hsa-mir-1972-1 hsa-mir-1976 hsa-mir-200c hsa-mir-221 hsa-mir-23a hsa-mir-24-2 hsa-mir-27a hsa-mir-3074 hsa-mir-3142 hsa-mir-3143 hsa-mir-3175 hsa-mir-3181 hsa-mir-3188 hsa-mir-3190 hsa-mir-3191 hsa-mir-3198-2 hsa-mir-3202-2 hsa-mir-330 hsa-mir-33b hsa-mir-3529 hsa-mir-3610 hsa-mir-3648-2 hsa-mir-365a
hsa-mir-378b hsa-mir-378i hsa-mir-3907 hsa-mir-3910-2 hsa-mir-3941 hsa-mir-3972 hsa-mir-423 hsa-mir-4270 hsa-mir-4317 hsa-mir-4329 hsa-mir-4422 hsa-mir-4435-2 hsa-mir-4451 hsa-mir-4477b hsa-mir-4480 hsa-mir-4485 hsa-mir-4493 hsa-mir-4505 hsa-mir-4506 hsa-mir-4511 hsa-mir-4514 hsa-mir-4527 hsa-mir-4633 hsa-mir-4641 hsa-mir-4644
hsa-mir-4645 hsa-mir-4648 hsa-mir-4660 hsa-mir-4690 hsa-mir-4710 hsa-mir-4714 hsa-mir-4726 hsa-mir-4734 hsa-mir-4750 hsa-mir-4751 hsa-mir-4757 hsa-mir-4773-1 hsa-mir-4794 hsa-mir-4799 hsa-mir-483 hsa-mir-484 hsa-mir-492 hsa-mir-5010 hsa-mir-5088 hsa-mir-5193 hsa-mir-5194 hsa-mir-548a-1 hsa-mir-548ac hsa-mir-548c hsa-mir-548v
hsa-mir-5581 hsa-mir-5680 hsa-mir-5684 hsa-mir-5690 hsa-mir-5697 hsa-mir-583 hsa-mir-590 hsa-mir-613 hsa-mir-6132 hsa-mir-616 hsa-mir-623 hsa-mir-625 hsa-mir-635 hsa-mir-640 hsa-mir-6499 hsa-mir-6505 hsa-mir-6506 hsa-mir-6529 hsa-mir-661 hsa-mir-6728 hsa-mir-6731 hsa-mir-6732 hsa-mir-6762 hsa-mir-6777 hsa-mir-6782
hsa-mir-6788 hsa-mir-6791 hsa-mir-6817 hsa-mir-6818 hsa-mir-6821 hsa-mir-6832 hsa-mir-6842 hsa-mir-6853 hsa-mir-6881 hsa-mir-7108 hsa-mir-718 hsa-mir-766 hsa-mir-7703 hsa-mir-7705 hsa-mir-7846 hsa-mir-8077 hsa-mir-8085 hsa-mir-921 hsa-mir-942
